# GFI1B (growth factor independent 1B transcriptional repressor)

Organism: Homo sapiens
Source: ChEA3 tissue library, ovary
Content: genes co-expressed with the factor in samples of this tissue

Co-expressed genes (300):
FAM133DP, OR10J8P, NAP1L6P, RIPPLY3, TRAV8-3, OSTCP8, WFDC11, PLD4, SLC7A15P, ZNF766, OR7E116P, FAR1P1, AC000367.1, PPP4R3C, CTD-2381F24.1, RP11-365D9.1, NPFFR1, EIF3EP2, KLRK1, TRIM73, OR2A13P, RP3-499B10.3, RP11-760D2.13, CD33, KRT8P31,
CYP3A43, SHANK1, SRPK2P1, SPATA31D2P, RP11-64C12.3, OR7E159P, ZNF177, CLDN18, RND1, PLA2G4C, OLA1P2, MKNK2P1, SCML4, TRMT9B, KRT18P51, AC156455.2, RP11-629B11.4, ABHD18, CTD-2014N11.2, GCSHP2, PHACTR3, RP11-395A23.1, SCLY, SKP1P3, FXYD7,
TMEM196, RP11-1082I11.2, ZSWIM5P1, RP11-665E10.5, OR4A41P, VN1R76P, OR7E89P, RP11-91J3.1, TRAV1-1, RP11-30P21.2, DPH3P1, CEACAMP9, XPO6P1, OR5B3, UBE2V1P6, AC063976.7, RPS6P20, RP11-434C1.6, ZNF713, RP11-864G5.1, POLE, MTND5P35, EFCAB14P1, NSRP1, ZFRP1,
OR4E2, FABP2, RP11-688H10.1, KCNN2, RP11-503N18.5, ZPBP2, DPRXP3, MED15P6, TMEM207, MTCO2P11, MFSD1P1, AC004987.9, KLHL10, TPI1P2, RP11-428G5.7, TMC2, NANOG, CTD-2313D3.1, AC105342.1, OR6V1, CTD-2158P22.1, PBX2P1, GIMAP2, DDX43P1, GEMIN6,
ABC7-42418200C9.1, FTH1P22, CDC27P1, SEPTIN14P19, AC010287.1, BCAS2P2, RP1-296G17.3, ZNF273, DNAJC8P1, LRRC34, ARHGAP40, PIGUP1, RP11-18M17.1, DRC11L, LINC00266-2P, DGKI, LRRC37A5P, GPR82, ORC4, IL17RE, RLIMP1, PGBD4, SPANXN1, MTND5P6, RP11-23F23.3,
GAPDHP71, OR14J1, CENPBD1P, ANKK1, CYP4F8, AC009963.5, TRIM60P18, TMA16P2, GLIPR1L2, PLA2G4D, TVP23C, ANKDD1B, PRR3, PLEKHM3, CCDC125, MTND1P28, KLLN, MYT1, JPH4, MKRN4P, TAS2R39, RPH3A, KCNB1, MPHOSPH9, VDAC1P8,
APOBEC3C, RPL23AP25, GTF2IP7, RPL21P135, GTF2IRD2P1, SPMIP5, TMX2-CTNND1, H2AZP4, HVCN1, KCTD19, GUSBP8, CCDC90B, CTB-23I7.3, ZNF280A, RPL7AP26, CTD-2554C21.2, FTHL17, ATCAY, AKAP4, RPL36AP43, ZSCAN5A, RILPL2, ZCWPW2, TMEM182, RBMX2P5,
ATXN3, SULT1B1, PMS2P4, RP11-472B18.1, P2RY10, DPY19L2P2, RP3-391O22.3, AE000660.4, LINC02898, NDUFV3, PSG2, RPL32P3, RGS17, BCL7B, RTEL1P1, MTND2P5, CLEC3A, MTND5P1, ZNF831, RP5-1063M23.3, RP11-369K16.1, CKAP2L, SNAPC5, RP11-147B8.4, HMGB1P8,
SYNPR, ALG11, CROCCP3, RP11-307A17.2, ZG16, GRM6, ZNF75BP, VPS54, ZNF793, CYP27C1, SVOP, RP11-146E13.5, NME7, DMRTC1, DISP1, USHBP1, AF186192.5, TCTN1, KCNK6, KCNAB1, KRT37, BCL6, FLG2, RP1-131F15.2, GPM6A,
DIRAS2, GXYLT1P4, RP11-10O17.1, OR2G3, ZNF670-ZNF695, ETFBKMT, CD300LD, CA5A, EFCAB3, RPP14, TRPV6, DRC11, PCDHA4, CSMD2, LRRC57, GMFG, CACNG8, AIPL1, PACRGL, TRIM22, YWHAQP5, MTRFR, SPACA9, MOXD2P, RUFY3,
KCNK4, PCBD2, ZNF726, SULT1C5P, GSG1, XXBAC-BPG181M17.5, YBX1P1, GXYLT1P3, ZNF578, PCDHB1, GOLGA6L17P, TBXA2R, RP11-382B18.3, CCNB3, GLB1L, STARD8, HSD3BP4, OR4A19P, MKRN9P, TBCK, AC073065.3, ZNF101, CHGB, MTND4P21, FGF13,
AICDA, ZNF233, SLC9A8, PRAMEF18, FUT1, AC003045.1, CD96, AC008686.1, TMEM45A, BNIP3P41, FMC1-LUC7L2, HNRNPA3P11, ZNF605, RPL10AP1, WHAMMP3, SEPTIN7P2, ZNF90P1, CLEC1A, RBFOX3, LGSN, BTBD10P1, TNNT2, ST8SIA1, SIRAL2, IL27
